Carboxylic Ester Hydrolase Activity (GO:0052689)
Homo sapiens, Enrichr library GO Molecular Function 2026

Set type: genes annotated to a Gene Ontology molecular function
Resource: http://www.geneontology.org/

Genes (101):
- ABHD15 (abhydrolase domain containing 15)
- NCEH1 (neutral cholesterol ester hydrolase 1)
- PLAAT1 (phospholipase A and acyltransferase 1)
- PNPLA4 (patatin like domain 4, phospholipase and triacylglycerol lipase)
- PRDX6 (peroxiredoxin 6)
- RGN (regucalcin)
- OC90 (otoconin 90)
- ABHD8 (abhydrolase domain containing 8)
- DPH7 (diphthamide biosynthesis 7)
- BPHL (biphenyl hydrolase like)
- CES3 (carboxylesterase 3)
- PLA2G3 (phospholipase A2 group III)
- PLA2G4F (phospholipase A2 group IVF)
- PLA2G12A (phospholipase A2 group XIIA)
- MRPL58 (mitochondrial ribosomal protein L58)
- PNPLA5 (patatin like domain 5, triacylglycerol lipase)
- PAFAH1B2 (platelet activating factor acetylhydrolase 1b catalytic subunit 2)
- PLAAT3 (phospholipase A and acyltransferase 3)
- PGLS (6-phosphogluconolactonase)
- PLA2G15 (phospholipase A2 group XV)
- ABHD6 (abhydrolase domain containing 6, acylglycerol lipase)
- PLB1 (phospholipase B1)
- CA1 (carbonic anhydrase 1)
- OARD1 (O-acyl-ADP-ribose deacylase 1)
- ADPRS (ADP-ribosylserine hydrolase)
- TNFAIP6 (TNF alpha induced protein 6)
- PTRH1 (peptidyl-tRNA hydrolase 1 homolog)
- PLA2G1B (phospholipase A2 group IB)
- LIPG (lipase G, endothelial type)
- ABHD12 (abhydrolase domain containing 12, lysophospholipase)
- MTRFR (mitochondrial translation release factor in rescue)
- LIPE (lipase E, hormone sensitive type)
- PLAAT2 (phospholipase A and acyltransferase 2)
- PLA2G4B (phospholipase A2 group IVB)
- LDAH (lipid droplet associated hydrolase)
- FAAH (fatty acid amide hydrolase)
- PLA2G2E (phospholipase A2 group IIE)
- PLA2G2A (phospholipase A2 group IIA)
- CES2 (carboxylesterase 2)
- LIPA (lipase A, lysosomal acid type)
- ABHD1 (abhydrolase domain containing 1)
- PLAAT4 (phospholipase A and acyltransferase 4)
- PNPLA6 (patatin like domain 6, lysophospholipase)
- CA2 (carbonic anhydrase 2)
- PLA2G4D (phospholipase A2 group IVD)
- PLA2G5 (phospholipase A2 group V)
- AADAC (arylacetamide deacetylase)
- LPL (lipoprotein lipase)
- LCAT (lecithin-cholesterol acyltransferase)
- PNPLA1 (patatin like domain 1, omega-hydroxyceramide transacylase)
- CES1 (carboxylesterase 1)
- H6PD (hexose-6-phosphate dehydrogenase/glucose 1-dehydrogenase)
- PLA2G4C (phospholipase A2 group IVC)
- NOTUM (notum, palmitoleoyl-protein carboxylesterase)
- NDST3 (N-deacetylase and N-sulfotransferase 3)
- APMAP (adipocyte plasma membrane associated protein)
- LIPC (lipase C, hepatic type)
- PLA2G7 (phospholipase A2 group VII)
- DDHD2 (DDHD domain containing 2)
- CES4A (carboxylesterase 4A)
- PNLIPRP2 (pancreatic lipase related protein 2 (gene/pseudogene))
- PLAAT5 (phospholipase A and acyltransferase 5)
- PNPLA2 (patatin like domain 2, triacylglycerol lipase)
- RPE65 (retinoid isomerohydrolase RPE65)
- NDST1 (N-deacetylase and N-sulfotransferase 1)
- CEL (carboxyl ester lipase)
- PLA2G6 (phospholipase A2 group VI)
- BCHE (butyrylcholinesterase)
- DAGLA (diacylglycerol lipase alpha)
- PNLIPRP1 (pancreatic lipase related protein 1)
- LIPF (lipase F, gastric type)
- ABHD2 (abhydrolase domain containing 2, acylglycerol lipase)
- PNLIP (pancreatic lipase)
- PLA2G4A (phospholipase A2 group IVA)
- PAFAH2 (platelet activating factor acetylhydrolase 2)
- PON1 (paraoxonase 1)
- PLA2G4E (phospholipase A2 group IVE)
- DAGLB (diacylglycerol lipase beta)
- PLA2G10 (phospholipase A2 group X)
- MGLL (monoglyceride lipase)
- ACHE (acetylcholinesterase (Yt blood group))
- PTRH2 (peptidyl-tRNA hydrolase 2)
- ABHD16B (abhydrolase domain containing 16B)
- PON3 (paraoxonase 3)
- CES5A (carboxylesterase 5A)
- PAFAH1B3 (platelet activating factor acetylhydrolase 1b catalytic subunit 3)
- PON2 (paraoxonase 2)
- ESD (esterase D)
- PLA2G2D (phospholipase A2 group IID)
- ALDH2 (aldehyde dehydrogenase 2 family member)
- PNPLA8 (patatin like domain 8, phospholipase A2)
- ABHD16A (abhydrolase domain containing 16A, phospholipase)
- PLA2G2C (phospholipase A2 group IIC)
- ABHD3 (abhydrolase domain containing 3, phospholipase)
- PLA2G2F (phospholipase A2 group IIF)
- PNPLA3 (patatin like domain 3, 1-acylglycerol-3-phosphate O-acyltransferase)
- ABHD5 (abhydrolase domain containing 5, lysophosphatidic acid acyltransferase)
- ABHD11 (abhydrolase domain containing 11)
- AOAH (acyloxyacyl hydrolase)
- OVCA2 (OVCA2 serine hydrolase domain containing)
- ETF1 (eukaryotic translation termination factor 1)
